# Death-like domain

Organism: Homo sapiens
Source: Harmonizome dataset InterPro Predicted Protein Domain Annotations
Set type: protein domain
Association: protein-protein domain associations by sequence similarity to domain signatures
Measurement: association by computational motif search

Genes (90):
TNFRSF25, DLG5, EDARADD, NLRP10, NFKB1, CARD14, UNC5B, CASP4, TRADD, MYD88, NLRP4, CASP5, CARD17P, CARD18, CASP10, ANKDD1A, NLRP11, CARD11, NOL3, ANK2, CRADD, MEFV, IRAK2, LRRD1, IGFLR1,
NLRP12, FADD, NOD2, UNC5D, ANKDD1B, NOD1, BIRC2, UNC5CL, CARD16, NLRP8, NGFR, CARD9, CASP9, MALT1, NLRP7, DEDD, PYDC1, IRAK1, CASP1, PEA15, PYDC2, CFLAR, UNC5A, IFIH1, DAPK1,
NLRP6, EDAR, BIRC3, NLRP1, RIPK2, CASP12, CARD10, RIGI, TNFRSF11B, CARD8, BCL10, ANK3, NLRP14, NLRP2, TNFRSF10B, NLRP9, IRAK3, AIM2, PIDD1, TNFRSF10A, CARD6, NLRP3, NFKB2, NLRP5, CASP2,
NLRP13, DEDD2, NLRC4, RIPK1, THOC1, CASP8, APAF1, TNFRSF1A, DTHD1, TNFRSF21, PYCARD, FAS, UNC5C, ANK1, IRAK4

Link: https://www.ebi.ac.uk/interpro/entry/IPR011029
